Organism: Homo sapiens
Source: Rat Genome Database disease ontology annotations
Evidence codes: IAGP association of genotype and phenotype

Genes annotated directly (1):
- NUP210L (nucleoporin 210 like): IAGP from ClinVar; IAGP from OMIM; IAGP from ClinVar PMID:25741868

Disease: spermatogenic failure 97
A spermatogenic failure characterized by male infertility due to oligoasthenoteratozoospermia with sperm that are immotile due to multiple morphologic abnormalities of the flagella, including absent, short, coiled, and irregular-caliber flagella, and a reduced concentration of sperm that has material basis in homozygous mutation in the NUP210L gene on chromosome 1p21.
Identifier: DOID:0070726
Synonyms: SPGF97
Parent terms: is a autosomal recessive disease; is a spermatogenic failure
